Gene list: regulation of actin nucleation (GO:0051125)
Species: Caenorhabditis elegans
Database: WormEnrichr library GO Biological Process AutoRIF Predicted zscore
Set type: genes predicted for the term from their co-expression with genes already linked to it

Genes (200):
afd-1, ain-1, ajm-1, alg-1, apb-1, apl-1, aqp-2, arf-1, arrd-25, atf-2, atf-6, B0250.12, B0353.1, bath-9, baz-2, bed-2, bet-2, C05D9.7, C05E11.3, C06A6.2, C06B8.7, C16H3.3, C17H11.6, cam-1, cap-1,
casc-3, cbp-1, cdh-9, ced-11, ceh-20, ceh-48, ceh-58, cey-1, cfz-2, chd-7, chts-1, clc-7, cnt-2, col-121, cpn-2, crb-1, csk-1, cst-1, cutl-16, cutl-28, cwn-2, daf-19, ddr-2, dep-1, dex-1,
dgn-1, dhs-27, dip-2, dlg-1, dpy-17, dpy-27, dsh-1, dyf-7, ebax-1, EEED8.15, efn-2, efn-4, egl-30, egl-46, elt-6, epn-1, eva-1, exc-4, eya-1, F11D5.1, F14B4.1, F20C5.6, F33E2.5, F33G12.6, F35D2.3,
F38B6.6, F46H5.4, F47G4.4, F52G3.1, F53B3.5, F57A8.1, F57G12.1, F58H1.5, F59C12.3, faxc-1, fbxc-51, flcn-1, fmi-1, ftt-2, gei-13, gei-4, goa-1, gogo-1, grdn-1, hbl-1, his-71, hlb-1, hmg-11, hmp-1, hmr-1,
hst-3.2, ifa-3, ife-4, igcm-1, igcm-3, ina-1, inso-1, irx-1, jmjd-3.1, K04B12.2, K09F5.6, kal-1, ldb-1, let-526, let-60, let-607, lgl-1, lin-17, lrch-1, lron-11, lsy-22, M01B2.10, M03D4.4, mab-20, madd-2,
marc-4, mbk-2, mec-8, mel-11, mig-10, mig-13, mig-15, mig-2, miz-1, mlc-5, nab-1, ncam-1, ncx-3, nlr-1, nra-3, nsy-4, ntl-2.1, osg-1, pat-9, pha-4, plx-2, pptr-1, pqn-53, pqn-73, prkl-1,
pros-1, ptp-3, R02D5.1, R03H10.2, rgl-1, rhgf-2, rho-1, sax-3, sdn-1, set-19, skr-21, smp-1, somi-1, sox-2, spc-1, sup-12, sup-37, syd-2, syd-9, syg-2, T09B4.5, T20F5.4, T24B8.3, T26C12.3, toca-1,
tol-1, tsp-17, ttbk-7, ttyh-1, unc-120, unc-129, unc-130, unc-5, unc-70, unc-84, vab-23, vab-3, W03G11.4, W04A8.4, wrk-1, Y119C1B.10, Y43F8C.7, Y49A10A.2, Y50E8A.5, Y64G10A.7, zag-1, zfp-1, zig-10, ZK287.1, ZK484.3
